nuclear type mitochondrial complex I deficiency 30
Drosophila melanogaster, Alliance of Genome Resources disease annotations

A nuclear type mitochondrial complex I deficiency that has material basis in hemizygous mutation in the NDUFB11 gene on chromosome Xp11.3.

Identifier: DOID:0112098
Synonyms: MC1DN30
Parent terms: is a X-linked recessive disease; is a nuclear type mitochondrial complex I deficiency
Evidence codes: IEA electronic annotation

Associated genes (1):
- NP15.6 (NP15.6): implicated via orthology, IEA based on NDUFB11 (Hsa)
